# regulation of stress fiber assembly (GO:0051492)

Organism: Danio rerio
Source: FishEnrichr library GO Biological Process 2018
Set type: genes annotated to a Gene Ontology biological process

Genes (9):
arhgef10, arhgef10la, arhgef10lb, asap3, inpp5ka, inpp5kb, pdgfbb, rock1, wnt11
